# NONMMUG005776

Organism: Mus musculus
Source: miEAA, NPInter precursor

microRNAs (2):
mmu-mir-23b, mmu-mir-23a
